positive regulation of miRNA processing (GO:1903800)
Homo sapiens, miEAA, GO Annotations indirect mature

microRNAs (64):
- hsa-miR-6504-3p
- hsa-miR-21-5p
- hsa-miR-744-5p
- hsa-miR-6509-5p
- hsa-miR-663a
- hsa-miR-574-3p
- hsa-miR-211-5p
- hsa-miR-19b-3p
- hsa-miR-4642
- hsa-miR-29a-3p
- hsa-miR-449a
- hsa-miR-146a-5p
- hsa-miR-371a-5p
- hsa-miR-34a-5p
- hsa-miR-34b-5p
- hsa-miR-3135b
- hsa-let-7i-5p
- hsa-miR-299-3p
- hsa-miR-29b-3p
- hsa-miR-24-3p
- hsa-miR-449b-5p
- hsa-miR-19a-3p
- hsa-miR-93-3p
- hsa-miR-130a-3p
- hsa-miR-202-3p
- hsa-miR-124-3p
- hsa-miR-144-3p
- hsa-miR-582-5p
- hsa-miR-891a-3p
- hsa-miR-15b-5p
- hsa-miR-6792-5p
- hsa-miR-556-3p
- hsa-miR-6071
- hsa-miR-767-5p
- hsa-miR-4657
- hsa-miR-106a-5p
- hsa-miR-126-5p
- hsa-miR-185-5p
- hsa-miR-3692-5p
- hsa-miR-17-5p
- hsa-miR-675-5p
- hsa-miR-422a
- hsa-miR-324-3p
- hsa-miR-101-3p
- hsa-miR-122-5p
- hsa-miR-93-5p
- hsa-miR-1252-5p
- hsa-miR-29c-3p
- hsa-miR-3688-5p
- hsa-miR-374c-3p
- hsa-miR-4686
- hsa-miR-4503
- hsa-miR-590-5p
- hsa-miR-34c-5p
- hsa-miR-29b-1-5p
- hsa-miR-103a-3p
- hsa-miR-1287-5p
- hsa-miR-4795-3p
- hsa-miR-34b-3p
- hsa-miR-375-3p
- hsa-miR-633
- hsa-miR-331-5p
- hsa-miR-4491
- hsa-let-7e-5p
